Organism: Homo sapiens
Source: Enrichr library Virus-Host PPI P-HIPSTer 2020
Set type: human proteins that interact, or are predicted to interact, with a virus or viral protein
Resource: http://phipster.org/

Genes (101):
- ATM (ATM serine/threonine kinase)
- KLRG2 (killer cell lectin like receptor G2)
- A8MT79
- CLEC4E (C-type lectin domain family 4 member E)
- ULBP1 (UL16 binding protein 1)
- PKD1 (polycystin 1, transient receptor potential channel interacting)
- CLEC4D (C-type lectin domain family 4 member D)
- CLEC10A (C-type lectin domain containing 10A)
- CLEC4C (C-type lectin domain family 4 member C)
- HLA-DRA (major histocompatibility complex, class II, DR alpha)
- KLRF2 (killer cell lectin like receptor F2)
- YWHAH (tyrosine 3-monooxygenase/tryptophan 5-monooxygenase activation protein eta)
- LY75 (lymphocyte antigen 75)
- HLA-B (major histocompatibility complex, class I, B)
- CLEC2L (C-type lectin domain family 2 member L)
- CLEC3A (C-type lectin domain family 3 member A)
- CLEC2D (C-type lectin domain family 2 member D)
- COLEC10 (collectin subfamily member 10)
- MRC1 (mannose receptor C-type 1)
- ASGR2 (asialoglycoprotein receptor 2)
- CLEC1A (C-type lectin domain family 1 member A)
- ELAVL1 (ELAV like RNA binding protein 1)
- KLRB1 (killer cell lectin like receptor B1)
- EP300 (EP300 lysine acetyltransferase)
- RBL2 (RB transcriptional corepressor like 2)
- KLRG1 (killer cell lectin like receptor G1)
- TP53 (tumor protein p53)
- SFN (stratifin)
- VCAN (versican)
- CLEC12A (C-type lectin domain family 12 member A)
- HLA-DRB1 (major histocompatibility complex, class II, DR beta 1)
- KLRD1 (killer cell lectin like receptor D1)
- RB1 (RB transcriptional corepressor 1)
- STAT3 (signal transducer and activator of transcription 3)
- CLEC4F (C-type lectin domain family 4 member F)
- YWHAB (tyrosine 3-monooxygenase/tryptophan 5-monooxygenase activation protein beta)
- REG4 (regenerating family member 4)
- PSMD4 (proteasome 26S subunit ubiquitin receptor, non-ATPase 4)
- CLEC12B (C-type lectin domain family 12 member B)
- SELL (selectin L)
- YWHAQ (tyrosine 3-monooxygenase/tryptophan 5-monooxygenase activation protein theta)
- BAG3 (BAG cochaperone 3)
- CD302 (CD302 molecule)
- PLA2R1 (phospholipase A2 receptor 1)
- CLEC4G (C-type lectin domain family 4 member G)
- HLA-G (major histocompatibility complex, class I, G)
- ICOSLG (inducible T cell costimulator ligand)
- KLRF1 (killer cell lectin like receptor F1)
- CLEC7A (C-type lectin domain containing 7A)
- KLRC1 (killer cell lectin like receptor C1)
- TARS1 (threonyl-tRNA synthetase 1)
- CLEC4M (C-type lectin domain family 4 member M)
- HLA-E (major histocompatibility complex, class I, E)
- ARHGEF4 (Rho guanine nucleotide exchange factor 4)
- BCAN (brevican)
- ITGA4 (integrin subunit alpha 4)
- HLA-DOB (major histocompatibility complex, class II, DO beta)
- MRC2 (mannose receptor C-type 2)
- COLEC11 (collectin subfamily member 11)
- YWHAE (tyrosine 3-monooxygenase/tryptophan 5-monooxygenase activation protein epsilon)
- HLA-DMA (major histocompatibility complex, class II, DM alpha)
- ULBP2 (UL16 binding protein 2)
- GRB2 (growth factor receptor bound protein 2)
- CD209 (CD209 molecule)
- HLA-DMB (major histocompatibility complex, class II, DM beta)
- HLA-DQA2 (major histocompatibility complex, class II, DQ alpha 2)
- OLR1 (oxidized low density lipoprotein receptor 1)
- CLEC9A (C-type lectin domain containing 9A)
- B2M (beta-2-microglobulin)
- CLEC1B (C-type lectin domain family 1 member B)
- FN1 (fibronectin 1)
- HLA-DPA1 (major histocompatibility complex, class II, DP alpha 1)
- CLEC3B (C-type lectin domain family 3 member B)
- LILRB1 (leukocyte immunoglobulin like receptor B1)
- HLA-H (major histocompatibility complex, class I, H (pseudogene))
- TAPBPL (TAP binding protein like)
- HLA-C (major histocompatibility complex, class I, C)
- CD1C (CD1c molecule)
- HLA-F (major histocompatibility complex, class I, F)
- CD8A (CD8 subunit alpha)
- YWHAZ (tyrosine 3-monooxygenase/tryptophan 5-monooxygenase activation protein zeta)
- YWHAG (tyrosine 3-monooxygenase/tryptophan 5-monooxygenase activation protein gamma)
- CLEC4A (C-type lectin domain family 4 member A)
- VCAM1 (vascular cell adhesion molecule 1)
- CLEC5A (C-type lectin domain containing 5A)
- VWF (von Willebrand factor)
- PKD1L2 (polycystin 1 like 2 (gene/pseudogene))
- EZR (ezrin)
- ARRB2 (arrestin beta 2)
- CLEC6A (C-type lectin domain containing 6A)
- SRC (SRC proto-oncogene, non-receptor tyrosine kinase)
- CLEC11A (C-type lectin domain containing 11A)
- CLEC17A (C-type lectin domain containing 17A)
- STAT1 (signal transducer and activator of transcription 1)
- FCER2 (Fc epsilon receptor II)
- HLA-A (major histocompatibility complex, class I, A)
- RBL1 (RB transcriptional corepressor like 1)
- RAET1L (retinoic acid early transcript 1L)
- CLEC14A (C-type lectin domain containing 14A)
- CLEC2A (C-type lectin domain family 2 member A)
- CD207 (CD207 molecule)

Gene set: Ectromelia virus ERPV c-type lectin
